Organism: Homo sapiens
Source: Enrichr library Rummagene transcription factors
Set type: gene sets mined from supplementary tables of open-access papers
Resource: https://rummagene.com/

Genes (386):
LIN7C, SELENOT, CFAP97, WDR82, YES1, CACUL1, TMF1, SUV39H2, MOSPD1, MKRN1, MMGT1, CREBL2, SETD7, ZBTB6, JCAD, ASNSD1, FYTTD1, MAT2B, RPRD2, TBL1X, IFRD1, STK17B, FAR1, RND3, AP5M1,
ZNF148, CKS2, UBXN2B, RAP1BL, ING3, VCPIP1, AMMECR1, CCND1, KCTD12, MAK16, ENTPD7, SPTY2D1, WDR48, TBL1Y, KBTBD8, ISCA1, EIF1AX, ARL5B, SAR1A, HDGFL3, RRAGC, TXNRD1, ZNF322, CBLL1, LSM14A,
RMND5A, KLHL11, TNFRSF10A, CSTF1, ZC3H12C, GAB1, REST, SYPL1, CPEB4, UHMK1, FAM3C, TENT4B, NBN, PRTG, NLN, NFYA, OGA, SLC20A1, LRIF1, GTF2A1, MAP3K2, ARPP19, PRR14L, G3BP2, TAB2,
PLEKHA3, PLPP3, SEC62, DCTD, ATF2, RC3H1, NECAP1, BRD2, PLEKHB2, RTKN2, BBX, FNBP1L, TRIM44, ZNF281, KCTD9, BIRC5, CBLL2, FBXO28, GPX8, CERS2, ZNF518B, AMOT, UBE3A, KRAS, OSBPL11,
SAMTOR, RAB18, TOR1AIP2, RBM7, ZYG11B, THUMPD1, ZNF189, DNAJB6, ZNF280B, RIPK1, CKAP2, VEZF1, SERINC1, HIPK3, CD164, FAM168B, TRIM23, FNDC3A, YKT6, RC3H2, ZNF507, ARF6, IREB2, BARD1, YTHDF3,
KIF2A, GPBP1L1, EPAS1, MTMR2, USP12, REEP3, TSN, TNFRSF10B, ZNF260, GNG12, LYSMD3, ZBTB33, COMMD3-BMI1, ACBD3, RIOK2, MIER1, MARCHF7, PTBP3, SS18, ZMYND11, TBX18, DERL1, SGCB, PSMD12, ALG11,
OTUD4, ZBTB21, RNF11, EIF1AY, ERGIC2, GLUL, SC5D, MACIR, RFX7, TRAK2, G3BP1, NCOA2, FAM217B, ZCCHC10, NRAS, PEX13, CASP2, MRPL1, CLOCK, HACD2, MAPK1, ILRUN, ZKSCAN8, ZIC5, AKIRIN1,
WDR45B, NCOA4, ANKRD52, EAF1, CDC27, COIL, NAA50, TYW3, NR1D2, CCDC117, RMI1, SERINC3, CHIC1, SP3, ITSN2, FBXO30, ZNF518A, NUP50, AGO2, APMAP, PPT1, KLHL8, SOD2, ANKRD28, FAM117B,
ASF1A, NOMO1, ERI2, ATMIN, MZT1, DCTN4, SMG7, RAB6C, FAM53C, RLIM, ENPP4, FBXL3, FUBP3, MTMR6, CNOT6, FRS2, ARL5A, RAP2A, DEPDC1, TMEM167A, UFM1, MED1, TNRC6A, MTMR4, ZBTB24,
EMC3, CDC50A, CCNJ, DDX6, NIP7, TIMCC, KLHL15, USP46, ZNF644, JPT2, SLC35B4, NOMO2, AHR, MFAP3, CCNT1, DESI2, MBTPS2, TMEM64, RFK, RAP1B, GNAQ, MAPK8, ZNF451, DAZAP2, APC,
TRMT5, PRDM2, ZBTB41, ADIPOR2, BROX, YOD1, LATS1, POLR1F, ERCC4, ZFP36L2, LCOR, EIF4G2, FNTA, RBM27, PERP, UBL3, FRRS1, ZBTB2, NCBP2L, PPP2R5A, GTF2E1, RAB6A, WNT5A, CDCA2, TFAM,
GDE1, CRISPLD1, CCDC6, MEF2A, RAB6D, USP38, ETV3, SIX4, MKRN4P, MAT2A, TRIM59, ABI1, KRR1, MED21, FEM1B, CILK1, RPRD1A, EIF5, KPNA3, MIGA1, ZNF503, OBI1, MDM2, HIF1A, ZNF24,
YWHAG, TNFRSF10C, ELL2, PCGF5, MET, LRRC58, ANGEL2, QSER1, CAMSAP2, AIDA, SESN3, MBNL1, UGCG, JKAMP, TMEM184C, ATP1B1, VPS36, GTF2H1, NUS1, CDK12, APPL1, MED13, PNRC2, TNFRSF10D, CCNA2,
BMI1, YAP1, DICER1, CUL3, RRM2, TRUB1, GNA13, AASDHPPT, ZNF569, LARP4, DR1, WAPL, LEPROTL1, TMED5, PIK3C2A, SPOPL, DLC1, NCBP2, ZZZ3, ZNF217, KPNA4, ZC3HAV1, RNF38, COA7, ODR4,
TMX1, LCLAT1, STARD3NL, VTA1, OSGIN2, BACH1, HMOX1, SKIL, NIPBL, ATAD1, CEP97, FOXC1, USP1, HIPK1, RNF6, TAB3, BTBD7, ZFR, DCUN1D1, SNX18, ZFP91, TWF1, NUFIP2, TOB1, GOLGA7,
NOMO3, PTP4A1, UCHL5, FAM91A1, CARNMT1, KBTBD11, ORC4, PPP2R5E, SHISA2, PAFAH1B2, GRPEL2

Set: PMC9823215-mmc4.xlsx-Sheet1-List Of Genes Commonly Upregulated By Wild Type And Zinc Finger Mutant Of LIN28A LIN28A
Study: PMC9823215
